Neutrophil, Stomach, Gastric Cancer
Homo sapiens, CellMarker 2.0

Cell Ontology: CL:0000775
Papers: Immune Landscape of Gastric Carcinoma Tumor Microenvironment Identifies a Peritoneal Relapse Relevant Immune Signature. Frontiers in immunology 2021 (PMID 34054812)
Tissue: Stomach
Condition: Gastric Cancer

Marker genes (28):
- ALPL (alkaline phosphatase, biomineralization associated): experiment (PMID 34054812)
- BST1 (bone marrow stromal cell antigen 1): experiment (PMID 34054812)
- CD93 (CD93 molecule): experiment (PMID 34054812)
- CEACAM3 (CEA cell adhesion molecule 3): experiment (PMID 34054812)
- CPPED1 (calcineurin like phosphoesterase domain containing 1): experiment (PMID 34054812)
- CRISPLD2 (cysteine rich secretory protein LCCL domain containing 2): experiment (PMID 34054812)
- CSF3R (colony stimulating factor 3 receptor): experiment (PMID 34054812)
- CXCR1 (C-X-C motif chemokine receptor 1): reported as IL8RA; experiment (PMID 34054812)
- CXCR2 (C-X-C motif chemokine receptor 2): reported as IL8RB; experiment (PMID 34054812)
- CYP4F3 (cytochrome P450 family 4 subfamily F member 3): experiment (PMID 34054812)
- DYSF (dysferlin): experiment (PMID 34054812)
- FCAR (Fc alpha receptor): experiment (PMID 34054812)
- FCGR3B (Fc gamma receptor IIIb): experiment (PMID 34054812)
- FPR1 (formyl peptide receptor 1): experiment (PMID 34054812)
- FPR2 (formyl peptide receptor 2): reported as FPRL1; experiment (PMID 34054812)
- G0S2 (G0/G1 switch 2): experiment (PMID 34054812)
- HPSE (heparanase): experiment (PMID 34054812)
- KCNJ15 (potassium inwardly rectifying channel subfamily J member 15): experiment (PMID 34054812)
- LILRB2 (leukocyte immunoglobulin like receptor B2): experiment (PMID 34054812)
- MGAM (maltase-glucoamylase): experiment (PMID 34054812)
- MME (membrane metalloendopeptidase): experiment (PMID 34054812)
- S100A12 (S100 calcium binding protein A12): experiment (PMID 34054812)
- SIGLEC5 (sialic acid binding Ig like lectin 5): experiment (PMID 34054812)
- SLC22A4 (solute carrier family 22 member 4): experiment (PMID 34054812)
- SLC25A37 (solute carrier family 25 member 37): experiment (PMID 34054812)
- TECPR2 (tectonin beta-propeller repeat containing 2): reported as KIAA0329; experiment (PMID 34054812)
- TNFRSF10C (TNF receptor superfamily member 10c): experiment (PMID 34054812)
- VNN3P (vanin 3, pseudogene): reported as VNN3; experiment (PMID 34054812)
